FOXCUT (FOXC1 upstream transcript)
Homo sapiens, LncTarD

Positively regulated targets (2):
- FOXC1 (forkhead box C1): Nasopharynx carcinoma, cell proliferation(+);cell metastasis(+); Esophagus squamous cell carcinoma, cancer progression(+);prognosis(-); Colorectal cancer, PI3K/AKT signaling pathway(+);cell growth(+);cell proliferation(+); PMID 28635400, 25031703, 32801872
- MYC (MYC proto-oncogene, bHLH transcription factor): Nasopharynx carcinoma, cell proliferation(+);epithelial to mesenchymal transition(+);apoptosis process(-);cell injury(+); PMID 34658347

Negatively regulated targets (4):
- BCL2 (BCL2 apoptosis regulator): Nasopharynx carcinoma, cell proliferation(+);epithelial to mesenchymal transition(+);apoptosis process(-);cell injury(+); PMID 34658347
- BAX (BCL2 associated X, apoptosis regulator): Nasopharynx carcinoma, cell proliferation(+);epithelial to mesenchymal transition(+);apoptosis process(-);cell injury(+); PMID 34658347
- MMP2 (matrix metallopeptidase 2): Malignant choroid melanoma, transcriptional regulation, tumor-suppressive function(+); PMID 29260433
- MMP9 (matrix metallopeptidase 9): Malignant choroid melanoma, transcriptional regulation, tumor-suppressive function(+); PMID 29260433
